# PIP4K2C (phosphatidylinositol-5-phosphate 4-kinase type 2 gamma)

Organism: Homo sapiens
Source: KEA3, STRING.bind library
Content: physical partners from STRING

Interacting proteins (62):
- A1BG-AS1 (A1BG antisense RNA 1)
- ACTN1 (actinin alpha 1)
- ACTN4 (actinin alpha 4)
- CDIPT (CDP-diacylglycerol--inositol 3-phosphatidyltransferase)
- FIG4 (FIG4 phosphoinositide 5-phosphatase)
- INPP5B (inositol polyphosphate-5-phosphatase B)
- INPP5E (inositol polyphosphate-5-phosphatase E)
- INPP5F (inositol polyphosphate-5-phosphatase F)
- MTM1 (myotubularin 1)
- MTMR1 (myotubularin related protein 1)
- MTMR14 (myotubularin related protein 14)
- MTMR2 (myotubularin related protein 2)
- MTMR3 (myotubularin related protein 3)
- MTMR4 (myotubularin related protein 4)
- MTMR6 (myotubularin related protein 6)
- MTMR7 (myotubularin related protein 7)
- MTMR8 (myotubularin related protein 8)
- OCRL (OCRL inositol polyphosphate-5-phosphatase)
- PI4K2A (phosphatidylinositol 4-kinase type 2 alpha)
- PI4K2B (phosphatidylinositol 4-kinase type 2 beta)
- PI4KA (phosphatidylinositol 4-kinase alpha)
- PI4KB (phosphatidylinositol 4-kinase beta)
- PIK3C2A (phosphatidylinositol-4-phosphate 3-kinase catalytic subunit type 2 alpha)
- PIK3C2B (phosphatidylinositol-4-phosphate 3-kinase catalytic subunit type 2 beta)
- PIK3C2G (phosphatidylinositol-4-phosphate 3-kinase catalytic subunit type 2 gamma)
- PIK3CA (phosphatidylinositol-4,5-bisphosphate 3-kinase catalytic subunit alpha)
- PIK3CB (phosphatidylinositol-4,5-bisphosphate 3-kinase catalytic subunit beta)
- PIK3CD (phosphatidylinositol-4,5-bisphosphate 3-kinase catalytic subunit delta)
- PIK3CG (phosphatidylinositol-4,5-bisphosphate 3-kinase catalytic subunit gamma)
- PIK3R1 (phosphoinositide-3-kinase regulatory subunit 1)
- PIK3R2 (phosphoinositide-3-kinase regulatory subunit 2)
- PIK3R3 (phosphoinositide-3-kinase regulatory subunit 3)
- PIKFYVE (phosphoinositide kinase, FYVE-type zinc finger containing)
- PIN1 (peptidylprolyl cis/trans isomerase, NIMA-interacting 1)
- PIP4K2A (phosphatidylinositol-5-phosphate 4-kinase type 2 alpha)
- PIP4K2B (phosphatidylinositol-5-phosphate 4-kinase type 2 beta)
- PIP5K1A (phosphatidylinositol-4-phosphate 5-kinase type 1 alpha)
- PIP5K1B (phosphatidylinositol-4-phosphate 5-kinase type 1 beta)
- PIP5K1C (phosphatidylinositol-4-phosphate 5-kinase type 1 gamma)
- PIP5KL1 (phosphatidylinositol-4-phosphate 5-kinase like 1)
- PLCB1 (phospholipase C beta 1)
- PLCB2 (phospholipase C beta 2)
- PLCB3 (phospholipase C beta 3)
- PLCB4 (phospholipase C beta 4)
- PLCD1 (phospholipase C delta 1)
- PLCD3 (phospholipase C delta 3)
- PLCD4 (phospholipase C delta 4)
- PLCE1 (phospholipase C epsilon 1)
- PLCG1 (phospholipase C gamma 1)
- PLCG2 (phospholipase C gamma 2)
- PLCH1 (phospholipase C eta 1)
- PLCH2 (phospholipase C eta 2)
- PLCZ1 (phospholipase C zeta 1)
- SACM1L (SAC1 like phosphatidylinositide phosphatase)
- SH3PXD2A (SH3 and PX domains 2A)
- SH3PXD2B (SH3 and PX domains 2B)
- SYNJ1 (synaptojanin 1)
- SYNJ2 (synaptojanin 2)
- TLN1 (talin 1)
- TLN2 (talin 2)
- TLNRD1 (talin rod domain containing 1)
- VAC14 (VAC14 component of PIKFYVE complex)
